# GO0003700 sequence specific dna binding transcription factor activity

Organism: Mus musculus
Source: miEAA, miRWalk GO mature

microRNAs (118):
- mmu-let-7a-5p
- mmu-let-7b-5p
- mmu-let-7c-5p
- mmu-miR-101a-3p
- mmu-miR-103-3p
- mmu-miR-106a-5p
- mmu-miR-106b-5p
- mmu-miR-10b-5p
- mmu-miR-122-5p
- mmu-miR-124-3p
- mmu-miR-125b-5p
- mmu-miR-126a-3p
- mmu-miR-126a-5p
- mmu-miR-128-3p
- mmu-miR-130a-3p
- mmu-mir-132
- mmu-miR-132-3p
- mmu-miR-133a-3p
- mmu-miR-133b-3p
- mmu-miR-134-5p
- mmu-miR-135a-5p
- mmu-miR-136-5p
- mmu-mir-137
- mmu-miR-137-3p
- mmu-miR-139-5p
- mmu-miR-140-5p
- mmu-miR-141-3p
- mmu-miR-142a-3p
- mmu-miR-143-3p
- mmu-miR-145a-5p
- mmu-miR-146a-5p
- mmu-miR-149-5p
- mmu-miR-150-5p
- mmu-miR-153-3p
- mmu-miR-155-5p
- mmu-miR-15a-5p
- mmu-miR-16-5p
- mmu-miR-17-5p
- mmu-miR-181a-5p
- mmu-miR-182-5p
- mmu-miR-18a-5p
- mmu-miR-190a-5p
- mmu-miR-192-5p
- mmu-miR-196a-5p
- mmu-miR-199a-3p
- mmu-miR-19b-3p
- mmu-miR-1a-3p
- mmu-miR-200a-3p
- mmu-miR-200b-3p
- mmu-miR-200c-3p
- mmu-miR-203-3p
- mmu-miR-204-5p
- mmu-miR-205-5p
- mmu-miR-206-3p
- mmu-miR-20a-5p
- mmu-miR-210-3p
- mmu-miR-211-5p
- mmu-miR-214-3p
- mmu-miR-215-5p
- mmu-miR-217-5p
- mmu-miR-218-5p
- mmu-miR-219a-5p
- mmu-miR-22-3p
- mmu-miR-223-3p
- mmu-miR-23a-3p
- mmu-miR-23b-3p
- mmu-miR-24-3p
- mmu-miR-25-3p
- mmu-miR-26a-5p
- mmu-miR-26b-5p
- mmu-miR-27a-3p
- mmu-miR-27b-3p
- mmu-miR-2861
- mmu-miR-296-5p
- mmu-miR-297a-5p
- mmu-miR-298-5p
- mmu-miR-29a-3p
- mmu-miR-29b-3p
- mmu-miR-29c-3p
- mmu-miR-301b-3p
- mmu-miR-30c-5p
- mmu-miR-30e-5p
- mmu-miR-31-5p
- mmu-miR-320-3p
- mmu-miR-324-3p
- mmu-miR-326-3p
- mmu-miR-338-3p
- mmu-miR-340-5p
- mmu-miR-34a-5p
- mmu-miR-34b-5p
- mmu-miR-34c-5p
- mmu-miR-362-5p
- mmu-miR-363-3p
- mmu-miR-375-3p
- mmu-miR-3960
- mmu-miR-425-5p
- mmu-miR-429-3p
- mmu-miR-433-3p
- mmu-miR-448-3p
- mmu-miR-449a-5p
- mmu-miR-451a
- mmu-miR-455-3p
- mmu-miR-466h-5p
- mmu-miR-470-5p
- mmu-miR-471-5p
- mmu-miR-486a-5p
- mmu-miR-494-3p
- mmu-miR-495-3p
- mmu-miR-503-5p
- mmu-miR-541-5p
- mmu-miR-709
- mmu-miR-7578
- mmu-miR-758-3p
- mmu-miR-7b-5p
- mmu-miR-9-5p
- mmu-miR-92a-3p
- mmu-miR-93-5p
- mmu-miR-96-5p
